# mitochondrial complex III deficiency nuclear type 4

Organism: Caenorhabditis elegans
Source: Alliance of Genome Resources disease annotations
Evidence codes: IEA electronic annotation

A mitochondrial complex III deficiency that has material basis in homozygous mutation in the UQCRQ gene on chromosome 5q31.

Associated genes (2):
- R07E4.3 (Cytochrome b-c1 complex subunit 8): implicated via orthology, IEA based on UQCRQ (Hsa)
- F45H10.2 (Cytochrome b-c1 complex subunit 8): implicated via orthology, IEA based on UQCRQ (Hsa)

Identifier: DOID:0080113
Synonyms: MC3DN4; UQCRQ-RELATED CONDITION
Parent terms: is a mitochondrial complex III deficiency
